ZNF771 (zinc finger protein 771)
Homo sapiens, ChEA3 tissue library, brain

Content: genes co-expressed with the factor in samples of this tissue

Co-expressed genes (300):
RP11-36C20.1, RPS21, RPL35A, RPL36, RPL13, FAU, MIF, SERF2, ZNF90, RPS4XP22, ATP5MG, EIF5AL1, HINT1, AC006386.1, AC012005.1, RPS16, RP11-621K7.1, TMA7, RPL23AP17, RPS26, RPS15, RP11-809F4.4, ELOCP11, ELOCP16, BRK1P2,
RP3-406C18.1, IGHJ2P, RP11-576N17.6, IGKV2-18, CH17-212P11.6, RP11-812E19.12, IGKV2-4, BNIP3P2, DUX4L1, DUX4L2, DUX4L3, DUX4L5, DUX4L6, IGKV3-31, IGHV3-54, GU182338.2, RP11-417P24.1, IGHV1-14, IGLV3-17, ELOCP35, TSPY16P, TSPY21P, RP11-408E5.8, RP11-395E19.5, KRT18P53,
IGHV1OR16-4, AC010518.3, REXO1L9P, IGLV3-30, IGHD2OR15-2A, IGHD2OR15-2B, GU182353.5, GU182355.5, IGHJ1P, AC005042.1, AC006499.9, AC008622.1, AC010518.2, AC011380.1, AC012363.1, AC016734.1, AC022210.1, AC026449.1, AC055866.1, AC063956.1, AC063956.2, AC069499.1, AC073130.2, AC098784.1, AC104581.1,
AC105009.1, AL135842.1, AL138751.1, AL158839.1, AL162426.1, AL356135.1, AP001888.1, CH17-184J24.5, CR759815.1, CR847794.1, CT476828.15, CT476828.7, CT476828.8, GU182339.12, GU182339.6, GU182343.5, GU182347.12, GU182352.6, GU182354.3, GU182354.5, GU182358.3, IGHD1-1, IGHD1-14, IGHD1-20, IGHD1-26,
IGHD1-7, IGHD1OR15-1A, IGHD1OR15-1B, IGHD2-15, IGHD2-2, IGHD2-21, IGHD2-8, IGHD3-16, IGHD3-22, IGHD3-3, IGHD3-9, IGHD4-11, IGHD4-17, IGHD4-23, IGHD4-4, IGHD4OR15-4A, IGHD4OR15-4B, IGHD5-12, IGHD5-18, IGHD5-24, IGHD5-5, IGHD5OR15-5A, IGHD5OR15-5B, IGHD6-13, IGHD6-19,
IGHD6-25, IGHD6-6, IGHD7-27, IGHVIII-22-2, MICG, NMTRS-TGA3-1, RP1-66C13.2, RP11-145M9.2, RP11-157B13.10, RP11-324E6.8, RP11-467N20.8, RP4-655C5.7, RP6-166C19.18, RP6-166C19.23, TEX28P1, TEX28P2, TRBD1, TRDD1, TRDD2, TRDD3, USP9YP24, VN1R105P, WI2-1043J20.1, XXBAC-BCX105G6.11, ZNF736P12Y,
ELOCP12, ELOCP6, TSPY18P, TSPY19P, RP11-564H18.1, GU182360.3, CH17-184J24.3, CH17-184J24.4, CH17-220P3.1, CH17-220P3.2, CH17-220P3.3, RP11-1437A8.2, CDY2B, IGHV3-65, CTD-3216D2.4, ZYXP1, RP5-1021I20.7, AC018902.1, AL049872.1, CH17-60O17.4, RP11-586K12.7, RP11-453N3.7, LCE3B, RP11-434J24.3, RP11-468N14.3,
AC007322.5, TRBJ2-1, RP5-1193P9.2, AC009121.1, DNAJC19P3, IGHVII-67-1, IGHV1-68, GU182357.5, RP11-651H2.1, MTND1P1, CH17-60O17.6, IGHVII-65-1, DASS-397D15.5, IGKV3-25, KRTAP9-10P, IGHVIII-67-3, ELOCP13, RPL37P21, IGKV2-36, IGHV3-50, TRBJ1-4, IGLJ4, RP11-163I18.2, LL22NC03-102D1.16, RP11-552E4.4,
IGHV1-12, RP11-575N15.1, RP11-147B8.3, RP11-56L13.6, IGHVIII-26-1, CDY8P, RP11-303G3.10, RP6-166C19.17, RP6-166C19.20, ZNF736P4Y, RP11-790L1.3, CDY12P, CDY13P, RP11-27G13.5, KRTAP9-11P, IGHV3-25, IGKV1D-32, RP11-1437A8.7, RP11-23E10.7, RP1-81D8.6, HSFY7P, HSFY8P, AF196972.10, AC126407.1, IGKV3D-31,
RP11-443C10.3, RP11-373F14.1, AC078974.2, IGLV3-31, MTND2P3, RP13-77O11.8, SSX15P, RP11-429G17.2, IGKV1OR2-11, IGKV1OR2-9, ELOCP10, ELOCP34, IGHV1OR16-2, RP11-390C19.1, RP11-468N14.8, RP11-726G23.3, AC007967.2, IGHVII-53-1, HPRT1P3, RP11-413N13.1, RP11-467N20.11, RP11-726G23.6, USP9YP16, RAB9AP1, RAB9AP3,
TRAPPC2P5, IGKV2D-36, IGHD3OR15-3A, IGHD3OR15-3B, RP11-736K12.1, TSPY25P, RPL35AP12, RP11-32B5.4, HSFY6P, RP11-448N11.3, RP11-677O4.5, RP1-249C1.1, USP9YP23, HSFY4P, RP11-313I2.8, RP11-275O4.4, TSPY20P, RP11-432M8.4, TRAPPC2P8, RP13-77O11.12, CTD-2526L21.2, RP11-485B17.3, RFPL4AP7, RP11-25L5.2, IGHD3-10,
IGHVIII-76-1, RP3-433G13.1, AC006335.10, TUBBP11, ELOCP15, ELOCP8, RP1-43O17.2, GS1-388B5.8, RBM22P7, AC005794.1, CT47A6, RP5-1004I9.2, SNRPGP7, RP11-510N19.3, SSX11P, AP000358.5, RPL7AP13, CH17-223I5.10, RP11-109F19.1, RP11-380N8.6, RP11-31A23.1, PRR20FP, RP11-373F14.2, TRAPPC2P7, CT476828.1
